Organism: Mus musculus
Source: MSigDB 2026.2.Mm, Mammalian Phenotype Ontology

Members (34):
- Agtpbp1 (ATP/GTP binding protein 1)
- Bmal1 (basic helix-loop-helix ARNT like 1)
- Ccl25 (C-C motif chemokine ligand 25)
- Ccr9 (C-C motif chemokine receptor 9)
- Cd8a (CD8 subunit alpha)
- Cd8b1 (CD8 subunit beta 1)
- Ciita (class II transactivator)
- E2f2 (E2F transcription factor 2)
- Foxp3 (forkhead box P3)
- Grk6 (G protein-coupled receptor kinase 6)
- Il7 (interleukin 7)
- Il7r (interleukin 7 receptor)
- Itgad (integrin, alpha D)
- Itgam (integrin alpha M)
- Jak3 (Janus kinase 3)
- Lat (linker for activation of T cells)
- Lck (lck proto-oncogene, Src family tyrosine kinase)
- Lcp2 (lymphocyte cytosolic protein 2)
- Nfkb2 (nuclear factor of kappa light polypeptide gene enhancer in B cells 2, p49/p100)
- Patz1 (POZ (BTB) and AT hook containing zinc finger 1)
- Ptpn2 (protein tyrosine phosphatase, non-receptor type 2)
- Ptpn22 (protein tyrosine phosphatase, non-receptor type 22 (lymphoid))
- Ptprc (protein tyrosine phosphatase receptor type C)
- Runx1 (runt related transcription factor 1)
- Siglec1 (sialic acid binding Ig-like lectin 1, sialoadhesin)
- Spi1 (Spi-1 proto-oncogene)
- Tcf3 (transcription factor 3)
- Tnf (tumor necrosis factor)
- Tnfsf14 (tumor necrosis factor (ligand) superfamily, member 14)
- Trim30a (tripartite motif-containing 30A)
- Tsc22d3 (TSC22 domain family, member 3)
- Zap70 (zeta-chain (TCR) associated protein kinase)
- Zeb1 (zinc finger E-box binding homeobox 1)
- Zscan10 (zinc finger and SCAN domain containing 10)

Gene set: MP_ABNORMAL_T_CELL_COMPARTMENT
anomaly in the distribution of subsets or occurrence of new subsets within the T cell compartment
Exact source: MP:0013887
